Gene list: PMC9538974-JCB 202111137 TableS3.xlsx-AD16 EX527 Up Genes GO BP-Unnamed 22
Species: Homo sapiens
Database: Enrichr library Rummagene signatures
Study: PMC9538974
Set type: gene sets mined from supplementary tables of open-access papers
Resource: https://rummagene.com/

Labelled up (13):
- TRPM4 (transient receptor potential cation channel subfamily M member 4)
- CDH5 (cadherin 5)
- SRF (serum response factor)
- MTOR (mechanistic target of rapamycin kinase)
- MSN (moesin)
- NCOR1 (nuclear receptor corepressor 1)
- TGFBR1 (transforming growth factor beta receptor 1)
- FLNA (filamin A)
- SDCBP (syndecan binding protein)
- MYO5A (myosin VA)
- NEO1 (neogenin 1)
- BCAR1 (BCAR1 scaffold protein, Cas family member)
- ADAM17 (ADAM metallopeptidase domain 17)
